microRNA: hsa-miR-27a-5p
Species: Homo sapiens
Database: DIANA-TarBase v9

Genes raised by the microRNA, by qPCR (3):
SPP1, RUNX2, ALPP

Targets supported by HITS-CLIP (352):
ABCA1, ABCC1, ABHD4, ABI3BP, ACSL4, ADSS2, AHCTF1, AHCYL1, AKT1S1, ALDH1A3, ALMS1, ANKIB1, APAF1, APC, APH1B, APOLD1, ARHGAP32, ARHGAP8, ARIH1, ARMC8, ARMH3, ATP2B1, ATXN1, BCAR3, BLTP1,
BMPR2, BPHL, BUD23, CACNA2D1, CALM2, CALU, CAMK2G, CAMK2N2, CAMKK2, CCNI, CDC16, CDC40, CELSR3, CEP41, CERCAM, CHST11, CLINT1, CLSTN1, COG2, COL5A1, COL6A1, COPB2, COPS2, COPS4, CORO1B,
CREG1, CRY2, CTBP1, CTBP2, CUL4B, DCP1A, DDX47, DEDD, DENND5B, DHDDS, DICER1, DNAAF11, DNAJC13, DNAJC5, DNAJC7, DOCK4, DOP1A, DSTYK, DYNC1H1, DYNC2H1, E2F8, ECD, EEF1AKMT2, EFEMP1, EIF2AK4,
ELK3, ELOVL5, ELOVL6, ENSG00000255439, ENSG00000255508, ENSG00000255872, ENSG00000258465, ENSG00000258539, ENSG00000259529, ENSG00000282034, ENSG00000285238, ENSG00000285708, ENSG00000285779, ENSG00000288721, ENSG00000289517, ENSG00000290230, ENSG00000291314, ENTREP3, EPB41L5, EPG5, EPM2AIP1, ERG, ETNK1, EXOC2, EXOSC4,
FAHD1, FAM13B, FAM193B, FAM234B, FANCI, FARP2, FBXO45, FBXO46, FBXO8, FEM1C, FERMT2, FMN1, FMNL3, FOXP1, FRMD4A, FRYL, GALNT13, GGCX, GLI3, GMFB, GNS, GPR27, GPX3, H2BC13, HEATR1,
HECTD2, HIGD1A, HIGD2A, HMCN1, HPS6, HSD17B12, HSPD1, HYCC2, IGFBP4, IGSF8, IL24, IPO7, ITCH, ITGAV, ITM2B, IVNS1ABP, KANSL2, KBTBD2, KDM1A, KDM5B, KIF11, KLF6, KLHDC3, KLHL9, KNTC1,
LAMC1, LAMP1, LAMTOR1, LEMD2, LHX9, LIPG, LMAN2L, LOC128706665, LXN, MAD2L1BP, MAK, MAP1A, MAP3K2, MAPK14, MARK2, MDM4, MEGF9, MMS22L, MNAT1, MON1A, MOV10, MPHOSPH8, MRE11, MRFAP1, MRPL15,
MRPL16, MTBP, MTF2, MTMR3, MTPN, MYLIP, NAA25, NAB1, NAXD, NCOA2, NCOA4, NDUFA8, NDUFB6, NDUFS1, NECAB1, NEDD4L, NELFA, NEMP1, NETO2, NF1, NIPSNAP3A, NOP9, NPM1, NSD3, NUFIP2,
NUP133, NUP153, NUP160, NUP35, NVL, OBI1, OSBP, OXSR1, PABPC1, PAFAH1B1, PAIP2B, PCDHA11, PCYOX1, PDHA1, PDK2, PDZD7, PEX1, PHF13, PHF6, PIAS1, PICALM, PIEZO2, PIK3R3, PITX1, PLPP1,
PLPPR2, PLSCR3, PNISR, POLE2, PPIG, PPIH, PPP1R12A, PPP2R2D, PPP2R3A, PPP4R3B, PRDX2, PRKX, PRODH, PRPF38B, PRPF40A, PRR5-ARHGAP8, PRRC2B, PRRG4, PSMD1, PTEN, PTPRJ, PTPRK, PWP1, RAB5B, RANBP9,
RBBP7, RCC1L, RFC1, RFX7, RGL1, RIF1, RNF19A, RNF20, RNF24, RPS19, RPS6KA3, RPUSD4, RTKN2, RUBCN, SACK1B, SCP2, SDC2, SEC61A1, SEMA7A, SF3B4, SFMBT2, SH2B1, SH3PXD2A, SHANK2, SHC4,
SIMC1, SKP2, SLC25A3, SLC26A11, SLC39A1, SLC39A6, SLC4A7, SLC5A3, SLF2, SLK, SMAGP, SMARCA4, SMC2, SMG6, SNAI2, SNX12, SPCS3, SPOP, SPTAN1, SRP68, SRSF4, SRSF5, STIL, STRBP, STRN,
STX1B, SUZ12, SYPL1, TASOR2, TBC1D9, TBX2, TCP11L2, TDRKH, TENT2, THRAP3, TJP1, TMEM165, TMEM256-PLSCR3, TMEM268, TMEM33, TMEM87B, TOMM34, TOMM5, TOP2A, TOPBP1, TPR, TRIM33, TRIM37, TRIP4, TRPM7,
TTC7B, TTLL11, TTLL4, TUBB4B, TUG1, UBE2D3, UBE2O, UBXN4, UCHL3, USP34, USP38, USP48, USP49, USP7, UTP11, VPS54, WTAP, XIAP, YY2, ZBED6, ZBTB34, ZBTB47, ZMYM2, ZMYM4, ZNF219,
ZNF460, ZRANB3

Targets supported by HITS-CLIP, Microarrays (10):
- KITLG (KIT ligand)
- PDGFA (platelet derived growth factor subunit A)
- HIF1A (hypoxia inducible factor 1 subunit alpha)
- IL1A (interleukin 1 alpha)
- CDV3 (CDV3 homolog)
- GBE1 (1,4-alpha-glucan branching enzyme 1)
- FEM1B (fem-1 homolog B)
- CDYL (chromodomain Y like)
- TMEM158 (transmembrane protein 158)
- SPOCD1 (SPOC domain containing 1)

Targets supported by HITS-CLIP, Microarrays, PAR-CLIP (7):
- NOTCH2 (notch receptor 2)
- ATP1B1 (ATPase Na+/K+ transporting subunit beta 1)
- PLOD2 (procollagen-lysine,2-oxoglutarate 5-dioxygenase 2)
- SPATA2 (spermatogenesis associated 2)
- ZNFX1 (zinc finger NFX1-type containing 1)
- SPATS2L (spermatogenesis associated serine rich 2 like)
- DCBLD2 (discoidin, CUB and LCCL domain containing 2)

Targets supported by HITS-CLIP, PAR-CLIP (204):
CMIP, SON, TNPO1, CEP76, POFUT3, DRC4, ITSN1, GIGYF1, ASH1L, ZNF609, DST, RPS16, ZCCHC3, DDB1, KLHL15, GLCCI1, NEMF, MAZ, ARHGDIA, LRBA, AKAP11, KMT2C, OGT, SPTBN1, YY1,
PANK3, TGFBR1, SAP18, MAP4, ELF1, CHD3, ZFHX3, NKRF, WWTR1, AGO2, USP10, ANKRD17, RAB5C, MAP3K3, GNA11, ARHGAP35, AP1G1, COL12A1, MLEC, HGS, VCP, UBR4, ATL3, NRDE2, ZNF703,
GALNT10, ZSWIM6, GPHN, CNOT6, BLOC1S2, SNRNP200, WIPF2, ZNF142, DHX8, HYOU1, MTF1, APP, GIGYF2, RAC1, FBRS, PTPN11, TRRAP, YTHDF3, TRAPPC8, CHD4, MAP1B, JPT2, GATAD2B, ZNF740, FAM234A,
EIF2S1, DCUN1D4, LIMK1, ARID1A, TMEM69, IGF1R, CAMSAP2, MID1, EIF5, DHCR24, RLIM, PKD1, CHD8, NCOR2, ZNF362, SRGAP2, UBN2, BLTP2, TUT1, SRCAP, ZNF3, RELA, MDM2, EIF3I, NACC2,
USP31, SMG1, AGAP1, CBLL1, HUWE1, ASXL1, CDC42BPB, MT-CO1, HSPA8, ZDHHC9, HIPK1, NUP93, FUBP3, CCT5, SRRM2, PCNP, MT-ND5, HSPA4, ZFP36L2, PTPN1, MED13L, SQLE, TMX2, DIDO1, EIF5B,
ATP6V1E1, BAZ1B, PIGT, ITPRID2, IRS2, PSMB3, ZNF384, ZBTB4, USP24, PPM1G, DCAF8, LARP1, WDFY3, SIX4, YLPM1, RBBP5, KARS1, SPIN1, KMT2A, TAOK1, TNRC18, PRKCSH, FOXP4, PPP1R10, LTAP1,
WNK1, SETD1B, NAV1, HNRNPA2B1, SETD5, FAM120A, SMARCD1, MYOF, PUF60, EML4, PRRC2C, CLIP1, TPX2, CANX, JUP, GALNT2, SF3B2, SH3BP5, KMT5B, MACF1, OSER1, DIP2B, MED13, SF3A1, ZKSCAN1,
XPOT, SECISBP2L, HERC2, AP3M1, TUBA1B, SFT2D2, VCPIP1, PURA, LUC7L3, UBA1, MTCL2, EIF1AX, CPD, MDN1, KIF1C, PTPRA, TXN2, AHSA1, MARS1, HSP90AA1, AMMECR1L, POU2F2, ACVR2B, TALDO1, RPRD2,
MAPK1, LUZP1, ATXN1L, PPP4R1

Targets supported by Luciferase Reporter Assay (1):
PPARG

Targets supported by Luciferase Reporter Assay, PAR-CLIP (1):
GRB2

Targets supported by Luciferase Reporter Assay, Western Blot, qPCR (1):
SFRP1

Targets supported by Microarrays (506):
ABCC3, ABTB3, ACOT2, ACSL1, ACSL5, ADAMTS18, ADAP1, ADM2, ADORA2B, ADTRP, AGRN, AK4, ALB, AMER1, AOX1, APOBEC3G, APOL3, ARHGAP22, ARL5B, ARL6IP6, ARMCX1, ARSJ, ATF3, ATP6V1B2, BAG2,
BAIAP2L2, BATF2, BATF3, BCL2L1, BDNF, BHLHE40, BIRC2, BIRC3, BMP2, BNC1, BST2, BTG3, BTN3A1, C11orf96, C1GALT1, C1S, C2CD4B, C3orf38, C6orf58, CARNMT1, CASP1, CASZ1, CBR3, CCDC15, CCDC91,
CCL2, CCL20, CCL5, CCL8, CCND1, CCRL2, CD164, CD247, CD83, CDC42EP1, CDC42EP2, CDK20, CDK6, CEACAM1, CEBPB, CEBPD, CEMIP, CFB, CGAS, CHIC2, CHMP5, CIART, CIMAP1B, CITED4, CLDN23,
CLIP4, CLMB, CMPK2, CMTM7, CNKSR3, CNOT9, COA6, COL27A1, COL8A2, COXFA4L3, CPEB4, CREB5, CRTAC1, CRY1, CSF2, CSF3, CSGALNACT2, CTNS, CTSS, CX3CL1, CXCL1, CXCL10, CXCL11, CXCL16, CXCL2,
CXCL5, CXCL6, CXCL8, CYP2J2, CYP4B1, DDIT3, DDIT4L, DDX21, DDX60, DDX60L, DHX33, DHX58, DKK1, DNAAF2, DNAJB9, DNAJC1, DNPEP, DPH3, DRAP1, DTNA, DTX3L, DUSP1, DUSP10, DYRK3, EBI3,
EHD1, EIF2AK2, ELL2, EPSTI1, ESM1, FAM91A1, FAS, FBXO6, FERMT1, FERMT3, FICD, FJX1, FLYWCH1, FST, FSTL3, FTH1, FUT4, GAL, GBP1, GBP3, GBP4, GBP5, GCH1, GDF15, GEMIN5,
GLIPR1, GMEB1, GOLT1B, GPAT3, GPR4, GRINA, GSDMC, GYPC, H2AC6, H2BC21, H2BC5, HBEGF, HECW2, HELZ2, HERC3, HERC5, HERC6, HES4, HES6, HK2, HLA-B, HLA-C, HLA-F, HLA-G, HMOX1,
HNRNPCL2, HOXB5, HPSE, ICAM1, ICOSLG, IFI27, IFI35, IFI44, IFI44L, IFI6, IFIH1, IFIT1, IFIT2, IFIT3, IFIT5, IFITM1, IFRD1, IFT54, IL12A, IL15RA, IL17D, IL18BP, IL18R1, IL1RAP, IL20RB,
IL32, IL33R, IL6, IL7, IL7R, IRAK2, IRF7, IRF9, ISG15, ISG20, ITPKA, JUN, KBTBD8, KCNG1, KHDRBS3, KLF10, KLF4, KLHL21, KYNU, LACC1, LAMB3, LAMC2, LAMP3, LAP3, LETM2,
LGALS9, LGALS9B, LMBR1L, LONRF1, LPIN1, LPXN, LRIF1, LRRC3, LTB, LYAR, LYSET, M6PR, MACIR, MAMDC2, MAP1LC3B, MAPK6, MARCHF3, MARCHF4, MARS2, MERTK, MGLL, MICAL2, MIMS1, MLKL, MME,
MMP1, MMP10, MOB3C, MORC3, MORC4, MPP4, MSANTD3, MSX1, MT1E, MT1G, MT1M, MT1X, MT2A, MX1, MX2, MYD88, MYLK, NABP1, NANP, NAV2, NAV3, NCR3LG1, NEURL3, NFIL3, NFKBIA,
NFKBIB, NFKBIE, NFKBIZ, NIBAN1, NKD2, NKIRAS1, NKX3-1, NLGN1, NOCT, NPC1, NPL, NPTX1, NR3C2, NRG1, NRIP1, NRIP3, NT5E, NTM, NUPR1, OAS1, OAS2, OAS3, OASL, OCIAD2, OGFRL1,
OPTN, OSGIN1, PAK1IP1, PALB2, PANX1, PARP10, PARP12, PARP14, PARP8, PARP9, PCGF5, PCSK1, PDLIM4, PDXK, PDZD2, PGM3, PHF11, PIGW, PKIA, PLA2G4C, PLAAT4, PLAGL1, PLAU, PLD6, PLEKHA4,
PLEKHO2, PLIN5, PLSCR1, PM20D2, PMAIP1, PMP22, PNMA2, POLR3A, POLR3G, PPIF, PRDM8, PRELID3A, PSMB8, PSME1, PSME2, PTPN21, PTPRR, PTX3, RAB12, RAB23, RAB29, RAB38, RASSF1, RBCK1, RBMXL1,
REC8, RELB, RENBP, RGMB, RGS2, RGS20, RIGI, RIPK2, RND3, RNF149, RNF19B, RNF213, RNF31, RP1L1, RRAGC, RRP1, RRP15, RSAD1, RSAD2, RSPO3, RTP4, S100A3, S1PR1, S1PR3, SAMD4A,
SAMD9, SAMD9L, SAMHD1, SAXO6, SEC11C, SELE, SEMA3A, SEMA4B, SERPINB2, SERPINB8, SERPIND1, SERPINE1, SFR1, SGK1, SGPL1, SH2D5, SH3GL2, SH3RF3, SHISA2, SIAH2, SIK1, SIPA1L2, SLC11A2, SLC15A3, SLC16A9,
SLC20A2, SLC25A19, SLC25A28, SLC2A6, SLC30A1, SLC31A2, SLC33A1, SLC35G2, SLC37A1, SLC41A2, SLC5A6, SLC6A9, SLC7A14, SLC7A2, SLCO4A1, SMAD3, SNX24, SOCS1, SOX7, SOX8, SP100, SP110, SPHK1, SPRY2, SPRY4,
SQSTM1, ST3GAL6, STAMBPL1, STAT1, STAT2, STC1, STC2, STRADB, STX11, STX17, TADA2B, TAF1A, TAP1, TAP2, TBC1D2, TCEAL7, TCIM, TDRD7, TENM3, TENT5A, TEX30, TIFA, TIMM8A, TIPE3, TLR3,
TMEM186, TMEM217, TMEM38B, TMEM62, TNFAIP3, TNFAIP6, TNFRSF11B, TNFRSF12A, TNFRSF4, TNFRSF6B, TNFSF13B, TNFSF18, TRAF1, TRIB3, TRIM21, TRIM22, TRIM25, TRIM56, TRIM61, TRMT11, TRMT61A, TUBB2A, TUBE1, TWF1, TWNK,
TXNL4B, TYMP, UAP1, UAP1L1, UBD, UBE2L6, UBQLN3, UFM1, ULBP1, UNC93B1, USP18, VCAM1, VPS37A, VRK2, XAF1, XPO5, XYLB, ZC3H12A, ZC3HAV1, ZDHHC11, ZFAND2A, ZNF140, ZNF185, ZNF26, ZNF296,
ZNF333, ZNF583, ZNF697, ZNF761, ZNF814, ZPR1

Targets supported by Microarrays, PAR-CLIP (81):
ABITRAM, OGFR, COTL1, ZNF385A, JUNB, BCOR, RRP12, SLC3A2, CDCP1, B3GNT5, CEP120, DCLRE1B, PIK3CD, IFITM3, ZNF469, JADE2, PTGS2, RAB3IL1, PRDM10, PER2, GPD2, IRF1, PDCD1LG2, SLC25A24, MIDEAS,
FOSL1, CDK5R1, STMN3, TNIP1, FAM110A, PHLDA2, PFKFB3, KLF11, WARS1, PPP1R15A, ERRFI1, TMEM192, H2BC12, LY6E, SLC7A5, CSRNP1, INSIG1, LRRC58, ZFP36L1, VPS37C, SLC38A1, CD44, NFKB1, CSTF1, SHFL,
SLC35F6, TRIB1, CDC25A, ADAR, RHBDF2, PRSS3, ZC3H12C, NOLC1, NFKB2, SLFN5, PHLPP2, SDC4, CMTR1, NUAK2, TSR1, FAT1, MICB, RAB11FIP2, SP140L, FBXO17, DUSP5, ITPR3, YRDC, CDKN1A, PATL1,
MCL1, AXL, MAFF, ANKRD27, SLC39A14, EGFR

Targets supported by PAR-CLIP (1872):
CASKIN2, ARL15, ROCK1, TNFSF9, NFYC, PSMC3IP, PPP1R9A, DENND5A, MTSS2, MED1, XBP1, FOXO3, SMU1, DDX28, KIF3A, LSM14A, BORCS6, SLC41A1, ATP1B3, EBF1, APTX, NAALADL2, HMGA1, AKAP6, ANKRD33B,
PDCD10, GSE1, CYB5R3, SP3, HIC2, SOX13, WWC2, TFG, CNNM3, PHC2, PRDM1, MOB3A, FAM168A, SFPQ, NBR1, FAM222B, FBXO28, OAT, ACACA, HSP90AB1, PRKDC, PLEC, SLC25A22, SNRK, PDE1A,
PAK1, CACTIN, SRC, CEMIP2, NOP14, APOBEC3C, SRM, NDUFB9, ATXN7-1, HEXA, B4GALT2, LBHD1, CPSF7, YTHDF2, RPL36, PSMD2, ZNF678, ABCA3, MGAT5, ANKRD11, DCLRE1C, KDM2A, NKAP, CASTOR2, KDM4A,
POLA1, WDR1, YKT6, ITGB1, CCNDBP1, LUC7L2, ETV4, EFNB1, HMGA2, UBAP1, RPL4, VHL, MRGBP, NACA, LY6G5B, GLIS2, HROB, NF2, BSG, RAPGEF3, SERP1, RESF1, SLC25A37, GSPT1, RRP1B,
FEZ1, DOC2B, ZDHHC5, ATP13A3, NOL7, E2F7, ATAD2, SIRT6, PCNX1, ATP5PD, CEBPZ, P3H4, MDFI, DCAF13, CHD7, WFS1, ARFGAP2, ZNF592, ARHGAP1, RTN4, TMBIM6, DCAF1, GRAMD1A, PPP1R2, CNR2,
SMAD2, KLHL42, TIMP2, DAG1, JADE1, UVSSA, CAMLG, TEF, ZSWIM4, C9orf78, FN3KRP, PLEKHA6, RALY, ATP5F1A, MKS1, FKBP5, SUPT16H, BTBD7, AP1B1, KYAT1, SYNJ1, ZNF85, ARL6IP1, NDC1, UBTF,
RDH13, ANO1, VAV2, ZNF253, ZNF574, PACSIN2, ZBTB5, REL, NISCH, TOE1, DSTN, ARID2, PSMB6, HLA-DMA, PPP1R15B, KLHL11, HMGCR, ZSCAN20, ZNF841, CWC25, TES, BET1L, MEF2D, FRS2, PIK3CB,
GIPC1, CNBP, GOSR1, PROSER1, PTPA, NLGN3, TSLIG3A, PCYT2, KIF2C, TTC27, SSR2, GNB1, HCFC1, HNRNPL, KCTD20, ABCF2, RPS6KB1, C6orf47, SLC38A10, MED25, GTF3C4, LINC03040, SNRPB2, ALG11, NPR3,
BRIX1, YBX1, KANK2, ING4, ZNF263, AUNIP, CHMP1A, ZNF275, MANF, SMC3, NOL10, EFTUD2, ZC3H18, REEP4, PPP1R14B, ENSG00000251357, DTYMK, CLIC4, MRPL2, PPP1CA, BLTP3A, NFE2L1, EIF4A3, PSMB4, PLCD3,
CTNND1, FBXL16, SORL1, ZNF862, UBAP2L, GDE1, NUP214, LMTK2, FKBP4, GOLGA7, FXR1, CNOT11, NDUFAF4, RPL18A, MEN1, BICRAL, SKIDA1, DDX41, TMEM164, ARHGAP23, MAPKBP1, KIF18A, PRDM2, BAZ2A, NIPSNAP1,
RRS1, WIPF3, ADPRS, TUBA1C, DAB2IP, RAB11B, MBD6, MT-CO3, EIF3L, DCAF15, MAP3K7, GCN1, GPD1L, ZNF490, FAM32A, ATF7, MPL, CYC1, TMEM132A, SCRIB, CIZ1, MFHAS1, MED16, RHOG, CANT1,
ZNF598, B4GAT1, CELF1, RUSC2, FOXJ3, TCEAL9, LRRC57, CCNB1IP1, CAPN1, TARS2, MLLT1, SSU72, PLOD3, TUBA4A, CCDC85C, SUSD6, TAF7, ZBED5, ZNF281, SLC29A1, ZNF480, EWSR1, CAPN15, TEP1, PAK4,
AHDC1, ZBTB10, MT-ND1, DNMBP, MEX3D, SAMD4B, SLC7A1, CTSC, GATA6, SOCS3, BAP1, SRRM1, FOS, TCF12, C6orf132, EEF2, SYF2, MCM2, TGFBRAP1, RNF10, WNT3, PPM1A, NQO1, VPS18, METTL26,
G6PD, NOP56, TFAP2A, PON2, MID1IP1, PUM2, TPT1, TRMT10C, MAGI3, GNA12, ADRB2, MCM6, UROD, SPECC1, RXRB, TNK2, AFF4, DDR1, NOL9, ACAP2, STIP1, MST1R, KLHDC10, SCRN1, PLEK2,
EIF3H, RTL6, GGA3, MMP15, MCM3AP, ETF1, TMEM168, ANXA1, UBE2Q1, RERE, COPS7B, SNRNP70, SRPRA, DMPK, AJUBA, RILPL2, GOLGB1, CLASP1, PTBP1, MKI67, RAPH1, MAGED2, CHMP4B, PHF8, HECTD1,
MAF1, FBXL19, CAMK2D, H2BC8, YAP1, LRPAP1, USP46, AK3, SARS1, RNGTT, PDAP1, DPP7, CDK17, EIF3B, RTL8C, WBP2, HAT1, PTCH1, SLC19A2, PRSS12, SRPK2, ZNF624, BRD3, ASS1, SPAG1,
RPL36AL, STYX, HOXB8, DYRK1A, TOB2, LRRC8A, TMF1, SMG5, UNC45A, TXNDC16, ATXN2L, MT-ND3, TEDC2, PTPN12, PWWP2A, PHLDA3, ANP32A, BMP1, ZNF681, ACTN1, SLBP, H1-4, EPS8, YOD1, UBE4B,
P4HB, VCL, LMNB2, CAPN2, MAPKAPK3, NSDHL, IARS1, DUSP8, UHRF2, SFSWAP, STRADA, FOXK2, AGFG2, KRT18, LYPLA2, ZNF682, FAM89B, MDH2, TOR2A, CAMSAP3, MDK, CHAMP1, CEP170B, MPRIP, MAP2K4,
SYBU, RIPOR1, DNAJB11, LZTS2, PSMA3, ZNF687, SACK1D, PAQR8, PDE4A, TRA2B, AP3S2, FTSJ3, DDX39B, WDR82, BAHCC1, HSF2, C1orf52, ACAP3, GRIN2B, TPM2, NIBAN2, NET1, ARMC5, CSMD1, SF1,
IPPK, RNPEPL1, UBIAD1, GNA13, WDR11, ZFYVE19, SIK3, RPUSD3, PSMC5, PPRC1, CEP350, NIPBL, EIF1, MYC, TPM4, B4GALT1, SBK1, MAP2K1, NEK9, SRF, SIPA1L3, CHAC1, ERI1, DGCR8, DLL1,
ABR, ACTN4, PPARD, KCTD1, ATP1A1, NR1H2, ZNF804A, ATN1, PRKRA, CSRNP2, RRP7A, PIEZO1, NR1D2, SMC4, MYH14, SESN1, ELOA, BIN1, SNRNP48, RNF187, SNX18, WDR46, ARHGAP29, ZNF143, SPEN,
SF3B3, MYO1C, NCOA3, PIAS4, ODC1, EIF4A1, CHD9, EHMT1, TUBB, LINS1, EFNB2, SP1, MYO9B, SEZ6L2, DYNLL2, ZNF90, TIPARP, CARS1, C8orf33, KIAA0930, E2F4, VGF, MPDU1, ZNF865, LARS2,
SNRPD3, MAPRE2, ABLIM2, PDS5A, APH1A, HIPK3, ZBTB40, SLC16A3, EMSY, PPIB, MT-ATP6, SLC4A2, ELOVL1, PSMA4, BZW1, GAN, TRIM28, APOL6, RAB11FIP4, CC2D1A, DPF2, NCKAP5L, RHOB, ZNF436, PDIA4,
SEC16A, LSM14B, AP4B1, STRN4, GOLGA4, SLC25A32, ADNP, TRAPPC1, ATG9A, CD276, CTNNA1, HNRNPK, SETDB1, CREBBP, INTS1, ADIPOR1, MTOR, FHIP2A, LSM4, COL1A1, DOC2A, CDT1, BCL6, CUX1, CKB,
SNAPC2, GORASP1, EMP2, ADAMTSL2, CUL1, ESPL1, MRPS15, ZBTB7A, DYNAP, CELSR2, ABHD8, LCOR, IPO13, PKN1, PRR12, RPS11, PHKA1, CLU, RIBC2, BRD2, WNK2, S100A14, RAC3, MTA3, EPC1,
GTF3C2, TRAPPC10, ZNF236, MAFK, ETFDH, CLPTM1, SLIT1, PGS1, IQSEC3, CIT, SETD7, SCARB1, FLNC, FRAS1, INF2, HMCES, CERS6, INO80B, STXBP5, TBC1D9B, RPLP2, MIER2, CRTC2, MSN, QTMAN,
ZNF12, TRIR, PTPN14, ZEB1, DDA1, KANSL1, PCDH1, TTC9C, ADAM19, EP400, ZNF121, MOB1A, KRT8, LYRM2, H4C5, EDC4, KIF20A, LARGE2, H4C16, TRMT1, PRNP, GNAS, NEURL4, LOC112694756, NUP62,
SEC23IP, GBF1, EIF4G1, PCBP4, RPS27L, ZNF710, CDK12, ISOC1, TANGO2, E2F2, MTMR12, CNOT2, SATB2, ALDH3B1, NSD1, LIMA1, ACIN1, PPP2R5D, FAR1, MYO5A, TSC22D3, UCK2, RBM12B, RTL8A, USP36,
EIF2AK1, CHTF8, FOXD4, CACUL1, RAP1GAP2, MAK16, RAVER1, UHMK1, NNT, POLD2, SLC38A2, ZNF595, TYRO3, PPP1R27, EHD2, THAP4, PLXND1, RNF166, TRIM41, POLL, NEDD4, FASTKD1, DHX38, CDK2, JAK1,
YWHAG, SRSF2, DYNC1LI2, KAT2A, PLK4, DCUN1D3, GTPBP3, GMNN, TFCP2, ARF3, PTBP3, MYADM, ACTA1, PTPRS, YIF1A, SCYL1, MARCHF2, ITPKB, MGAT4B, RNF111, OBSCN, MAVS, CCND2, EP300, ZNF16,
RABL6, PLEKHB2, IKZF4, UBC, PLD3, GPRC5A, PPARGC1B, ZBTB21, PNPLA2, ZNF680, DHX30, DNAAF3, RRBP1, BAG6, ENSG00000260272, MAP7D1, NXN, STK38, SORBS3, LMO4, CHEK1, MYCBP2, IRF2, RREB1, SLC16A7,
HIF1AN, SDHA, CHAF1A, GRIPAP1, NDST1, KIFC1, TROAP, HDGF, ERBB3, ATP2A2, AP5Z1, POLE, ZNF516, CPSF1, KLF7, NPM3, EPHB2, SETD1A, ELK1, RXRA, GPR63, AGO1, NSMCE4A, RPL29, RAP2B,
PRXL2A, SNAPC4, AVPI1, MFAP3L, SH3BP5L, TTC1, CEP97, HMOX2, TNRC6C, SRSF11, TPI1, EIF5A, PRAG1, RARA, SEMA4C, SMARCC2, MBD2, TCF7L2, MANBA, AP3D1, PRRT4, GPCPD1, ITGA3, GCG, ZCCHC14,
SCD5, TMCC1, JMJD8, UBE2J1, IQGAP1, DOT1L, CD40, RBM17, INTS15, ELAVL1, ACD, PITPNA, CCNB1, DRG2, ENSA, EIF4G2, MYO1B, TCF20, RBM23, AP2A1, ITPRIP, SNN, LMF2, POLR3H, SLC39A11,
CEP170, MAP3K9, PANX2, POMP, HNRNPA0, YTHDC1, SPAG5, PDP1, CYP26B1, PSMC2, SYMPK, DMTF1, WDR81, SREBF1, IFFO1, GMIP, BTG2, SNW1, GNL1, RASA1, KCNN4, DNAH1, INTS3, DIAPH1, ELF3,
RUVBL1, TRIOBP, FAM171A1, EIF2D, ETV3, MESD, PDCD11, UQCC2, CIC, DDX6, NUP188, EGR1, JMJD6, FZD7, ACLY, TSEN54, GPATCH8, EPHB1, STAU1, ARTN, DAZAP1, ZNF35, TMEM79, AFDN, PALM2AKAP2,
NOC3L, TRMT112, ILK, GJB3, ZBTB17, ENO1, GATAD2A, WTIP, DHX15, CLUH, SHANK3, CCDC88B, LDHB, EPN3, ZC3H4, RPS25, BRD4, MEST, PACC1, ATP8B1, PAPOLA, RAP2A, ANKHD1-EIF4EBP3, ITPR2, RRM2,
VEZF1, VPS53, CPA4, DPYSL5, RUSC1, MYO10, MKNK2, EREG, CLSPN, RBM33, ARPP21, TCF3, ADGRL1, TMEM64, SLC31A1, CDK4, PPP1R9B, AAAS, TCF4, ABHD17C, LARS1, TMEM184C, PPP3CA, RRP8, ANTXR1,
MEGF8, PPP4R2, AMOTL2, PDZD8, C1orf74, FLII, GLE1, PKM, CLN8, DDX24, DYNC2I2, AFTPH, NCOA1, ASF1B, PRMT2IP, PRKD2, SLC39A13, NAA10, MEA1, GPS1, SFN, ZFYVE26, CARM1, NADK, PRPF8,
TMPPE, KTI12, NUDT21, SUCLG1, HABP2, SDF4, LARP4B, PSMD14, TBC1D16, FOXK1, PHLPP1, LGALS3BP, MAP4K4, CAST, MYBL2, MAP3K13, RFWD3, MRPL10, PABIR1, NME1, WBP1L, GAPVD1, ZNF407, UBE3C, RPS6KA4,
CCNB2, LEMD3, PURG, SMCR8, PLEKHH3, XRCC5, HS3ST1, NOA1, TTN, RBBP6, MARCKSL1, FSCN1, ESRP2, CAAP1, EPHA2, POLDIP3, NONO, C1orf174, MAPK3, RCN1, SAV1, TRIM39, TANC1, PPM1D, PTGFRN,
NES, PSIP1, CDK2AP2, MIEF1, CSNK2A1, TNPO2, SRSF7, POGZ, SLC25A44, TLN1, PSMA1, AMOTL1, UBN1, ZNF385C, BCL9L, SMIM12, NR1D1, DCXR, TMX1, HAUS5, PFDN1, SMAD4, RYK, GOT1, PAN3,
ADGRB2, XAB2, BANF1, RAB11FIP1, CLK3, LCT, TRAF7, TSC22D1, HRH1, DDI2, RPN2, MTA2, CNP, NOL4L, TRAF4, RBM24, NR4A1, RAMAC, MCM8, PSMD3, COX10, MBNL1, GPS2, NUCLEOLIN, USP54,
MT-ND2, BAHD1, ZC3H10, NUCKS1, DHX40, EIF6, SLC25A42, CLTC, ZNF217, ADD1, CABIN1, NCAPH, NHSL3, CDK5RAP2, CLP1, DPYSL2, WDR89, VARS1, NRM, RNF126, PLIN3, AKAP12, PPAN-P2RY11, TCFL5, BCKDHB,
ZSCAN25, SCAMP3, SSH1, CRAMP1, PSMF1, KLK10, ETV5, RNPEP, KANSL1L, U2SURP, NFATC1, PCSK5, OXR1, IL4R, MAP2K7, ARHGEF16, TMPO, TULP4, PIN1, CCN1, LMAN2, YWHAB, UBE2C, CTDSPL2, PSMC3,
RC3H2, NLGN2, LDLR, ASAP1, GPATCH2L, RPL14, CALR, SMURF2, COQ8A, TOPORS, DOCK6, TOX, ARID1B, DCTN4, CTPS1, SMOC1, SYNE1, UNK, TAOK2, TMEM54, ZBTB7B, RAB3A, AREL1, RBM19, NAA50,
DCUN1D1, LRRC59, ESYT1, URGCP, NCAPH2, ARRB2, ACBD3, TAB2, MLYCD, TMEM170A, DDX5, IRS1, CDC25B, ZFX, TSG101, RPAP1, NUP98, SDC1, HELZ, KATNB1, INPP5J, KRABD2, MYL12A, IGBP1, BACH1,
PARP1, GSK3B, FZD5, ZFYVE9, PAFAH1B2, DSP, TNIK, SHARPIN, TXNL1, TPP1, ZKSCAN2, DOCK5, ERF, NUSAP1, SMAD7, CENPP, RBM42, MET, NSD2, ANLN, PRSS8, MTREX, VANGL1, LLGL1, CARD10,
HIVEP3, RBAK, ZIC2, ZNF207, CBS, PRRC2A, NDUFB10, UNC5B, TPD52L2, PRKAR1A, LTBP3, FAM219A, CCT2, WWOX, MSL1, MELK, GTPBP6, EHBP1L1, CCT4, RPL23A, CENPC, UHRF1, NEO1, ATP5F1D, SYNE3,
SACK1G, VPS45, LSR, BCORL1, PLEKHM2, RETREG2, POLR1A, GAS1, BRD8, OGDH, MT-ND4, GPR161, CHRNB1, SCAF1, PNPO, CHMP4C, AVL9, POLR2E, FOXM1, BMP4, HNF4A, GPATCH3, COPA, MARVELD2, PIGX,
FOXN2, RITA1, PAK6, TTC17, KIF5B, H2AX, ILF3, DIP2C, RPL30, SYT1, TNFRSF1A, TTC3, DDX10, RFX1, TJAP1, SMG7, NPC2, CCDC9, MGAT1, HDLBP, MCF2L, NCOA6, MYH9, PURB, NFIC,
LEO1, PLOD1, ZNF638, MECP2, ZBTB11, CENPE, GABARAP, UXT, NEDD9, DPYSL3, KRAS, UPF2, BAZ1A, SIK2, POLR2A, CNOT6L, CD48, CKAP5, SZRD1, PSME4, ZBTB20, VAT1, TULP3, RSPH6A, CHD2,
TCF19, NDRG1, UFSP2, TSC2, SEPTIN9, ZDHHC14, KIFC3, MT-CO2, BCR, PARD6B, RORA, SHB, WASF2, LOC128125822, BMP2K, NECTIN3, TTL, GEMIN4, USF3, ABCF1, RBM10, APBB2, RPL19, RBM14, RAI1,
DEPDC7, SMTN, TRAM2, PTPRF, GARIN1A, KLF16, RAB11FIP5, CEP55, SEC23B, SIN3A, DDX54, FBXO11, RRM2B, TSLIG3C, PRDX1, MICALL1, PDLIM7, RAF1, TOMM40, RNF169, LMNA, CSNK2A2, JPH1, HID1, PSMA7,
CHPF2, HSP90B1, FRY, CSTB, GPI, ZNF608, ACTR2, MFN2, ABCC10, AARS1, ERP44, PABPC3, ACAT1, FCGBP, NUP210, MCOLN2, WIZ, HNRNPUL1, ZFP36, SLC1A3, TK1, PPP1R16A, KIF15, MFRP, SLC25A40,
ADISSP, GCC1, RYR1, ARHGEF17, EMG1, B4GALT3, CKLF-CMTM1, TET3, IP6K1, ZNF768, FOSL2, TXNRD1, WDR73, EIF3G, MYO5B, ZNF429, RPS6KB2, SPART, COQ3, ZNF431, SPAG7, RIOX2, ACVR1B, SLMAP, SREK1,
PRPF19, CHERP, MPLKIP, GLCE, NFE2L2, ZNF827, PPT1, TMTC2, RTF1, NEK6, HOXC11, DDX27, PEAK1, BCL9, PLCB3, METTL16, GTPBP1, CNOT12, PLS3, CABP1, SERTAD2, SNX8, AK2, ARHGEF11, TTYH3,
ATP5F1B, TFIP11, TRIM71, CDR2L, GPSM1, GIT1, NUCB1, SBF1, KLF5, USP12, EAF1, MTNAP1, NSFL1C, RNF170, GRK2, ITSN2, URB2, SENP3, NECTIN1, COMMD10, RAB3GAP1, USP1, MYBBP1A, ZNF652, CENPF,
NARF, PRKCZ, RBFOX2, OGA, CAMTA2, APEX2, GNB2, DDX39A, PIAS3, INPP5E, NR3C1, CCT3, GNAI2, PTMS, TBC1D14, RABEP1, ZYX, ZNF213, TRIM8, GET3, JPT1, HDDC3, B4GALNT1, EEA1, PPIP5K2,
AAK1, PACS1, MAPKAPK2, PRR11, PTCD1, ITGB4, MTCL1, ARIH2, PTK7, TTI1, KIF1B, SUPT6H, WSB1, MIER3, R3HCC1, RPL8, UBE2Z, MAP2, USP45, CERS2, CLDN4, FASN, HDHD3, E2F3, DNAJB1,
DGAT1, GANAB, USP2, CBX2, PXN, ADIPOR2, UTP14A, ATG4D, BCAP31, RBM25, MVP, ETS2, CDCA5, PER1, C16orf96, SLC35A4, CREB3L2, SCNM1, ZSCAN2, NAPRT, EPHB3, PCF11, MGA, WDR74, TMEM259,
RTL10, RNF157, NUP88, CLDND1, HR, RAD9A, SH3KBP1, EGLN2, PRC1, KDM6B, ABCC5, GLRX3, TRIP10, APLP2, SLC2A1, LETM1, KPNA6, DCLK2, JAGN1, CRELD1, UBE2R2, CSNK2B, HDAC5, H6PD, MAT2B,
BBX, CPEB3, ZNF107, ZMAT3, GNL3L, TMUB2, SPOCK2, CIAPIN1, AHNAK, PGP, PRRC1, ESAM, MSI1, GMPS, COX8A, SELENON, MBOAT7, EPN2, SEMA4G, BOP1, ADM, SEPHS1, SUGP2, FBXO31, QPRT,
CAPNS1, IGSF9B, FKRP, SYNGR1, EPN1, LIMD1, FBXO5, PRKACA, TMED7, ATP5MC3, PEX19, EPOP, CBX6, FBXL6, USP9X, TRIM14, UMPS, PEX14, UBA2, SPATA13, REEP5, PRDX6, FASTKD5, C21orf91, PPP4R3A,
TRIM26, PSMA2, PML, NMT1, AKAP1, RTRAF, NOP53, NOL6, SKP1, EBNA1BP2, TP53I11, KDM3B, CALM1, TERF2, SDHB, MED21, SCAMP2, ORMDL3, RBM6, ASMTL, PDE12, CDC34, UBTD1, DR1, GPM6A,
PPP2R1A, CDK11B, ANKRD13C, PISD, ASAP3, FLNA, RAB2A, USP39, RBM7, TBC1D10B, ZDBF2, G3BP1, KIF3B, TXNDC11, KREMEN1, FAM167A, ZNF746, ARHGEF18, COA1, LSM3, AZI2, TKT, PRR13, PNPLA4, LIFR,
MAPK8, MTMR14, WNK4, PRXL2B, SHC1, CAMSAP1, SMARCE1, ZNF503, KMT2B, RCL1, COX11, STXBP2, BARD1, PRMT2, TLR10, UBE2L3, AKAP8L, CDC42EP3, TTLL12, RPS14, P4HA2, MLLT6, SMC1A, SPECC1L, PHF20L1,
RPL18, SLC10A3, ETV6, SEMA6B, LONP1, CENPB, CCAR2, FGFR1OP2, MINK1, RAB11A, AKIRIN1, S100A11, JMY, KCMF1, TSKU, OSBPL8, TMEM60, GAB2, STAU2, UQCRFS1, TACC2, QARS1, EEF1G, TMEM205, CDC42SE1,
MEIS3, BAX, ZNF626, CEP250, GLUL, MYG1, GMPPB, KDM5A, THOC2, OSBPL2, USPL1, CMPK1, DAD1, PIP5K1A, DBNDD2, DAXX, AEN, RPN1, MYSM1, TOX4, ATXN7L3, MLF2, FGFR1, PCBP2, FBXO42,
TAF3, AAR2, PREPL, FASTKD4, FADD, PIM3, KHSRP, TOP1, FKBP8, ZNF773, YWHAH, FA2H, ZMYM3, RACK1, PSMD12, SPATA6, MRPS34, ARID3A, PTTG1, STX12, ATF6, RNF113A, CSNK1E, PRDM16, TBKBP1,
PACS2, NCBP2, MAST1, EHMT2, CABLES1, GAK, SOX9, TP73, MAP2K3, KMT2D, ZNF462, ZMYND15, SZT2, CHM, TRAP1, FLNB, POLD1, N4BP2L2, DNMT1, MARK4, PRR14L, SCAP, ANKRD40, CITED2, FXR2,
BCCIP, U2AF2, TBL3, GPRC5B, ZGPAT, FAM53C, OSBPL6, LAMA5, DHX37, ZC3H7B, TTC33, NAXE, HIRA, UBQLN1, PTTG2, PHLDB2, APEX1, BACC1, LRRFIP1, SRSF6, ZXDC, USP25, DUSP11, MCRS1, HIPK2,
HTATSF1, NRBF2, HNF4G, CAPG, CHPF, UNC13B, SERBP1, JARID2, SLC25A6, PLK1, TOR1AIP1, IFT56, KANSL3, CACYBP, CBX4, TNRC6A, AMBRA1, HDAC1, ZNF174, VEGFA, RSRC2, PICK1, RNASEL, ITPRIPL2, RIPK1,
SEC24C, GAS7, BTNL9, KAT6B, SPATA20, MAP1S, CDC42, TMED8, CRCP, KLK8, SSRP1, NACC1, KAT6A, RAB3B, PRR14, RUVBL2, URB1, DHX16, MAML1, G3BP2, KIF21B, MAPK7, TOX2, HSPA5, INTS7,
DDOST, BPTF, ATXN7L1, TBC1D15, RAD23B, CBX5, CAND1, DNHD1, CEP20, OCRL, PADI2, CTNNB1, LDB1, TMEM63B, SETX, ZNF512, DGKZ, CDH24, DNAJC14, SMNDC1, PTAR1, CUL4A
